Transcription factor: PLAG1 (PLAG1 zinc finger) (part 3 of 5)
Species: Homo sapiens
Database: UniBind robust binding sites
Method: ChIP-seq peaks with a well-placed motif match, within 1000 bases of a transcription start site; from most of the collection's experiments

Genes with a site, most supported first, continued:
MIR4734, AC006449.6, MLLT6, AC006449.2, MIR4726, ENSG00000279119, CISD3, PCGF2, PSMB3, PIP4K2B, LASP1, PLXDC1, ENSG00000266101, CACNB1, RPL19, STAC2, FBXL20, AC005288.1, CDK12, PPP1R1B, STARD3, PNMT, MIEN1, ENSG00000265799, CSF3,
THRA, MSL1, CASC3, RAPGEFL1, RARA, ENSG00000287644, IGFBP4, TNS4, CCR7, SMARCE1, AC073508.3, KRTAP17-1, KRT15, KRT17, EIF1, JUP, P3H4, FKBP10, KLHL10, KLHL11, ACLY, CNP, NKIRAS2, DNAJC7, C17orf113,
ZNF385C, DHX58, KAT2A, HSPB9, GHDC, STAT5B, AC099811.5, STAT3, ATP6V0A1, NAGLU, ENSG00000266929, HSD17B1-AS1, COASY, MLX, PSMC3IP, AC067852.5, TUBG1, RETREG3, PLEKHH3, AC100793.2, WNK4, CNTD1, COA3, BECN1, PSME3,
MIR6781, PTGES3L-AARSD1, RUNDC1, PTGES3L, RPL27, VAT1, RND2, BRCA1, NBR2, NBR1, ENSG00000267002, ENSG00000267340, ETV4, WHSC1L2P, DUSP3, MPP3, MPP2, ENSG00000261514, TMEM101, LOC124904152, LSM12, G6PC3, HROB, TMUB2, ASB16-AS1,
ATXN7L3, ATXN7L3-AS1, UBTF, SLC4A1, AC003043.2, RUNDC3A, SLC25A39, LOC124904009, AC003043.1, GRN, GPATCH8, FZD2, MEIOC, ADAM11, EFTUD2, DNAAF19, FAM187A, C1QL1, NMT1, DCAKD, MIR6784, PLCD3, ACBD4, HEXIM1, AC142472.1,
HEXIM2, ENSG00000224505, FMNL1, ENSG00000267121, MAP3K14, ARHGAP27, ENSG00000264070, ENSG00000291175, MAPT, ENSG00000264589, MAPT-IT1, KANSL1, ENSG00000261575, ENSG00000291018, WNT3, GOSR2, ENSG00000261886, ENSG00000262633, RPRML, ENSG00000291209, ENSG00000262879, CDC27, MYL4, ITGB3, ENSG00000259753,
EFCAB13, ENSG00000263293, KPNB1, KPNB1-DT, TBKBP1, TBX21, OSBPL7, SP6, SP2, ENSG00000264920, PNPO, ENSG00000234494, ENSG00000263798, NFE2L1, NFE2L1-DT, AC004477.2, CBX1, SNX11, HOXB-AS1, HOXB2, HOXB3, AC103702.1, HOXB5, HOXB-AS3, HOXB7,
HOXB9, CALCOCO2, ATP5MC1, UBE2Z, ENSG00000248278, SNF8, ENSG00000289021, ZNF652, ZNF652-AS1, NGFR, NXPH3, SPOP, SLC35B1, AC015795.1, FAM117A, DLX4, AC009720.1, PDK2, AC002401.3, ENSG00000250282, H1-9P, TMEM92, XYLT2, LRRC59, ENSG00000253102,
ACSF2, CHAD, RSAD1, SPATA20, CACNA1G, ANKRD40, LUC7L3, WFIKKN2, TOB1, TOB1-AS1, AC005920.4, AC005920.1, AC005920.3, SPAG9, NME2, MBTD1, UTP18, LINC02071, AC005823.1, ENSG00000267452, COX11, STXBP4, HLF, MMD, TRIM25,
AC015912.3, COIL, SCPEP1, AKAP1, MSI2, ENSG00000286732, CUEDC1, AC015813.4, VEZF1, ENSG00000280233, DYNLL2, DYNLL2-DT, MPO, TSPOAP1-AS1, TSPOAP1, MIR142HG, SUPT4H1, MTMR4, ENSG00000289147, SEPTIN4, RAD51C, TEX14, IGBP1C, TRIM37, LOC124904039,
PRR11, SKA2, SMG8, GDPD1, YPEL2, DHX40, CLTC, AC091271.1, TUBD1, RPS6KB1, LOC100996660, AC025048.7, APPBP2, ENSG00000259349, PPM1D, ENSG00000289926, LINC02875, AC005901.1, MED13, ENSG00000289293, TLK2, MRC2, LOC107985020, ENSG00000279713, CYB561,
ACE, KCNH6, TACO1, MAP3K3, LIMD2, ENSG00000279369, CCDC47, DDX42, SMARCD2, TCAM1P, GH2, PRR29, TEX2, PECAM1, POLG2, DDX5, CEP95, SMURF2, ENSG00000291117, LRRC37A3, AMZ2P1, RGS9, AXIN2, CEP112, PRKCA,
RPL36AP48, AC007448.3, HELZ, ENSG00000266473, AC007448.5, PSMD12, RPL17P41, BPTF, C17orf58, KPNA2, ENSG00000237854, LOC124904048, ENSG00000291214, LRRC37A16P, ENSG00000267472, AMZ2, AC005332.4, ENSG00000290793, AC005332.1, SLC16A6, ARSG, MIR635, WIPI1, PRKAR1A, ABCA5,
SLC39A11, COG1, VCF1, MTNAP1, CDC42EP4, RPL38, TTYH2, MGC16275, DNAI2, KIF19, BTBD17, GPRC5C, RAB37, GRIN2C, USH1G, OTOP2, OTOP3, HID1, CDR2L, MRPL58, ATP5PD, KCTD2, SLC16A5, JPT1, SUMO2,
NUP85, MRPS7, GGA3, MIF4GD, MIF4GD-DT, SLC25A19, GRB2, MIR3678, TMEM94, CASKIN2, TSEN54, LLGL2, MYO15B, SMIM5, SAP30BP-AS1, ITGB4, GALK1, H3-3B, UNK, MIR4738, AC087289.5, TRIM47, TRIM65, AC087289.2, MRPL38,
FBF1, ACOX1, TEN1, TEN1-CDK3, CDK3, SRP68, ENSG00000279382, EXOC7, FOXJ1, RNF157-AS1, RNF157, UBALD2, QRICH2, PRPSAP1, SPHK1, RHBDF2, ST6GALNAC2, LOC105274304, JMJD6, METTL23, MFSD11, SRSF2, LOC105371899, ENSG00000280122, SEC14L1,
SEPTIN9, SEPTIN9-DT, AC111182.2, AC111170.1, TNRC6C, TMC6, TMC8, IL40, SYNGR2, TK1, AFMID, BIRC5, TMEM235, ENSG00000283914, ENSG00000279886, ENSG00000267676, LINC01993, ENSG00000267737, SOCS3, PGS1, LOC124900399, DNAH17, CYTH1, USP36, TIMP2,
LGALS3BP, CANT1, C1QTNF1, ENGASE, MIR4739, LINC02078, CBX2, CBX8, CBX4, AC100791.1, AC116025.2, LOC124904072, CCDC40, TBC1D16, GAA, SLC26A11, SGSH, RNF213, ENDOV, RNF213-AS1, AC120024.1, ENSG00000279273, ENSG00000290024, NPTX1, LOC400627,
CHMP6, AC127496.5, BAIAP2, BAIAP2-DT, MIR657, MIR3065, MIR338, LMTK1, MIR1250, PVALEF, AC027601.3, CEP131, TEPSIN, NDUFAF8, SLC38A10, TMEM105, LINC03048, AC110285.5, ENSG00000289913, ENSG00000279692, MIR3186, AC110285.4, ENSG00000278200, ENSG00000289140, ACTG1,
AC139149.1, FAAP100, NPLOC4, TSPAN10, CCDC137, OXLD1, MIR6786, AC139530.1, ENSG00000262660, MRPL12, SLC25A10, GCGR, MCRIP1, P4HB, ARHGDIA, ANAPC11, ALYREF, NPB, PCYT2, MAFG, MAFG-AS1, ENSG00000263585, PYCR1, ASPSCR1, RAC3,
DCXR, DCXR-DT, GPS1, RFNG, DUS1L, FASN, CCDC57, SLC16A3, MIR6787, CSNK1D, ENSG00000287737, AC132872.1, LINC01970, SECTM1, HEXD, OGFOD3, CYBC1, AC132938.6, NARF, NARF-AS2, ENSG00000279744, FOXK2, WDR45B, ENSG00000279613, MIR4525,
RAB40B, ENSG00000289945, FN3KRP, ENSG00000263063, FN3K, TBCD, QTGAL, METRNL, AC130371.2, AC144831.1, ENSG00000279143, MIR8078, ROCK1P1, USP14, THOC1, ENSG00000263884, LINC01925, CLUL1, TYMS, ENSG00000176912, AP001178.1, ENOSF1, YES1, AP000894.4, ENSG00000265179,
AP000894.3, ENSG00000263551, NDC80, METTL4, SMCHD1, CBX3P2, EMILIN2, ENSG00000289061, LPIN2, MYL12A, AP005329.3, TGIF1, GAPLINC, LINC00667, ENSG00000264575, AP001496.2, EPB41L3, TMEM200C, LOC121725015, AP001021.3, ARHGAP28, ENSG00000266441, LAMA1, PTPRM, RAB12,
MTCL1, GACAT2, NDUFV2, ENSG00000265257, ENSG00000288939, TWSG1, TWSG1-DT, AP001033.3, RALBP1, PPP4R1, ENSG00000263627, RAB31, GNAL, MPPE1, AP001269.4, IMPA2, ENSG00000267533, ANKRD62, LOC100533852, AP005264.3, AP005264.1, RNU6-170P, TUBB6, AFG3L2, PRELID3A,
SPIRE1, CEP76, PSMG2, AP005482.2, PTPN2, ENSG00000267570, ENSG00000267336, SEH1L, LDLRAD4, MIR4526, MC5R, ROCK1, ABHD3, MIB1, GATA6, CABLES1, SLC35D4, RIOK3, RMC1, ANKRD29, LAMA3, TTC39C, TTC39C-AS1, IMPACT, ENSG00000264345,
ZNF521, SS18, DSC2, ENSG00000265888, RNF138, ENSG00000265008, GAREM1, LOC112268208, MAPRE2, ZNF397, ZNF24, ZNF396, GALNT1, RPRD1A, ELP2, SLC39A6, ENSG00000288917, FHOD3, TPGS2, KIAA1328, LOC105372068, PSTPIP2, ATP5F1A, PIAS2, KATNAL2,
HDHD2, SMAD2, ZBTB7C, CTIF, SMAD7, C18orf32, AC100778.2, AC100778.3, MIR1539, ACAA2, SCARNA17, ENSG00000252139, ENSG00000267322, MBD1, MAPK4, ME2, ELAC1, ENSG00000267699, SMAD4, ENSG00000289868, MBD2, POLI, ENSG00000277324, TXNL1, FECH,
ATP8B1-AS1, ATP8B1, NEDD4L, MALT1, MALT1-AS1, SEC11C, LMAN1, TNFRSF11A, ZCCHC2, AC064801.1, PHLPP1, BCL2, KDSR, KDSR-DT, RTTN, LOC105372180, SOCS6, CNDP2, CNDP1, ZNF407, ZNF407-AS1, PTGR3, LINC01029, ATP9B, NFATC1,
CTDP1, CTDP1-DT, AC068473.5, SLC66A2, TXNL4A, RBFA, AC090360.1, ADNP2, PLPP2, MIER2, MADCAM1, TPGS1, ENSG00000266933, CDC34, BSG, ENSG00000267751, HCN2, POLRMT, FGF22, RNF126, AC004156.1, FSTL3, RPS2P52, PRSS57, PALM,
MISP, MIR3187, PLPPR3, AZU1, PRTN3, CFD, MED16, RNU6-9, R3HDM4, KISS1R, AC005379.1, AC005391.1, WDR18, GRIN3B, AC004528.1, AC004528.2, TMEM259, RNU6-2, ABCA7, ARHGAP45, POLR2E, GPX4, ENSG00000290166, SBNO2, STK11,
CBARP, ENSG00000267778, ATP5F1D, CIRBP, CIRBP-AS1, FAM174C, EFNA2, PWWP3A, ENSG00000279488, NDUFS7, AC005329.3, GAMT, DAZAP1, APC2, REEP6, PCSK4, PLK5, AC027307.1, ADAMTSL5, MEX3D, MBD3, UQCR11, ENSG00000267059, TCF3, AC005256.1,
ONECUT3, ATP8B3, AC012615.2, MIR1909, LOC100288123, REXO1, ENSG00000267125, KLF16, AC012615.1, ABHD17A, ADAT3, SCAMP4, CSNK1G2, BTBD2, ENSG00000275468, MKNK2, MOB3A, IZUMO4, AP3D1, DOT1L, PLEKHJ1, SF3A2, AMH, MIR4321, JSRP1,
LINGO3, TIMM13, LMNB2, LINC01775, RNU6-993P, AC092068.2, GNG7, DIRAS1, AC006538.4, AC006538.1, SLC39A3, ENSG00000267001, THOP1, ZNF554, ZNF555, ZNF57, ZNF77, TLE2, TLE5, GNA11, S1PR4, ENSG00000289471, NCLN, CELF5, NFIC,
DOHH, FZR1, ENSG00000267436, MFSD12, AC005786.2, HMG20B, GIPC3, TBXA2R, CACTIN-AS1, CACTIN, PIP5K1C, TJP3, APBA3, MRPL54, MATK, ZFR2, NMRK2, DAPK3, SNORD37, PIAS4, AC016586.1, ZBTB7A, SIRT6, ANKRD24, EBI3,
SHD, FSD1, STAP2, MPND, AC007292.2, SH3GL1, MIR4746, AC011498.2, AC011498.6, UBXN6, AC011498.1, PLIN4, PLIN5, TIPE1, MYDGF, DPP9-AS1, DPP9, FEM1A, AC005523.1, TICAM1, PLIN3, UHRF1, KDM4B, PTPRS, ZNRF4,
TINCR, SAFB2, SAFB, RPL36, HSD11B1L, MICOS13, PRR22, ENSG00000289543, NDUFA11, ENSG00000267740, VMAC, ENSG00000267314, CAPS, RANBP3, RANBP3-DT, RFX2, MLLT1, CLPP, AC011491.3, ALKBH7, GTF2F1, ENSG00000214347, MIR6790, MIR3940, KHSRP,
SLC25A23, CRB3, DENND1C, TUBB4A, TNFSF9, C3, AC008760.2, GPR108, MIR6791, TRIP10, SH2D3A, VAV1, ENSG00000269761, ZNF557, MBD3L3, INSR, ARHGEF18, ENSG00000267852, ENSG00000267952, ZNF358, PNPLA6, CAMSAP3, MIR6792, PCP2, STXBP2,
AC008763.1, TRAPPC5, FCER2, EVI5L, LRRC8E, RNA5SP463, MAP2K7, AC010336.1, SNAPC2, CTXN1, ENSG00000269139, ELAVL1, ENSG00000289255, CCL25, FBN3, CERS4, AC022146.2, ENSG00000167774, RPS28, NDUFA7, RAB11B, RAB11B-AS1, MARCHF2, HNRNPM, ENSG00000279827,
ZNF414, ENSG00000267986, ADAMTS10, NFILZ, ZNF558, MBD3L1, AC008734.2, ZNF317, ZNF699, ZNF266, ENSG00000287275, ZNF121, ZNF562, ENSG00000196605, FBXL12, UBL5, PIN1, PIN1-DT, OLFM2, COL5A3, RDH8, SHFL, ANGPTL6, PPAN-P2RY11, PPAN,
SNORD105B, MIR4322, S1PR2, ICAM1, ENSG00000266978, ICAM4, ICAM5, ENSG00000167807, FDX2, ENSG00000267303, RAVER1, AC114271.1, CDC37, MIR1181, PDE4A, KEAP1, S1PR5, ATG4D, KRI1, CDKN2D, SLC44A2, QTRT1, DNM2, MIR638, TMED1,
C19orf38, CARM1, YIPF2, TIMM29, SMARCA4, LDLR, MIR6886, SPC24, KANK2, ENSG00000267082, DOCK6, ENSG00000267174, RAB3D, TMEM205, CCDC159, SWSAP1, AC024575.1, EPOR, PRKCSH, ODAD3, ELAVL3, ZNF653, ENSG00000267477, ECSIT, ELOF1,
ACP5, ZNF627, ZNF833P, ENSG00000289985, ZNF823, ZNF491, AC008543.5, ZNF440, ZNF69, ZNF700, ENSG00000267179, ZNF763, ZNF433-AS1, ZNF844, ZNF20, ZNF44, ZNF442, ZNF709, ENSG00000269755, MAN2B1, WDR83, WDR83OS, ENSG00000269590, FBXW9, TNPO2,
TRIR, HOOK2, MIR5684, JUNB, PRDX2, THSD8, RNASEH2A, MAST1, KLF1, SYCE2, MIR5695, FARSA-AS1, CALR, RAD23A, GADD45GIP1, DAND5, NFIX, LYL1, NACC1, ENSG00000267598, MRI1, C19orf53, AC008686.1, ZSWIM4, ENSG00000267582,
MIR27A, MIR23A, MIR24-2, MIR181D, MIR181C, PODNL1, DCAF15, IL27RA, AC022098.2, MISP3, MIR1199, C19orf67, ENSG00000141858, PRKACA, ASF1B, ADGRL1-AS1, ADGRL1, AC011509.3, ENSG00000266913, ADGRE5, AC008569.1, PKN1, PTGER1, GIPC1, DNAJB1,
TECR, MIR639, ADGRE3, ZNF333, ADGRE2, SYDE1, HACL2, NOTCH3, EPHX3, BRD4, LOC124904643, AKAP8, AC005785.1, AKAP8L, WIZ, MIR1470, RASAL3, CYP4F22, ENSG00000269516, UCA1, CLEC4OP, ENSG00000288618, TPM4, ENSG00000279198, FAM32A,
AP1M1, AC020911.3, KLF2, CHERP, AC008764.6, SLC35E1, LOC105372295, AC008764.7, ENSG00000279748, MED26, ENSG00000141979, TMEM38A, SMIM7, ENSG00000268790, SIN3B, F2RL3, MYO9B, HAUS8, OCEL1, NR2F6, USHBP1, BABAM1, ENSG00000269307, ANKLE1, MRPL34,
ANO8, GTPBP3, PLVAP, CCDC194, BST2, BISPR, MVB12A, AC010319.3, TMEM221, PGLS, PGLS-DT, COLGALT1, UNC13A, MAP1S, FCHO1, JAK3, RPL18A, SLC5A5, KCNN1, ARRDC2, ENSG00000279172, ENSG00000273654, MAST3, PIK3R2, ENSG00000268173,
IFI30, RAB3A, PDE4C, CIST1, IQCN, JUND, MIR3188, PGPEP1, GDF15, MIR3189, LRRC25, SSBP4, ISYNA1, AC010335.1, ELL, FKBP8, UBA52, REX1BD, CRLF1, KLHL26, CRTC1, UPF1, GDF1, CERS1, COPE,
DDX49, HOMER3, ENSG00000269019, SUGP2, ARMC6, SLC25A42, ENSG00000288837, ENSG00000213999, ENSG00000064489, RFXANK, BORCS8, NCAN, RNU6-1028P, HAPLN4, TM6SF2, ENSG00000267629, SUGP1, MAU2, GATAD2A, TSSK6, NDUFA13, ENSG00000258674, PBX4, LPAR2, GMIP,
ATP13A1, ZNF101, ZNF14, ZNF253, ZNF430, ZNF714, ZNF708, LOC105372321, LINC00664, ZNF429, ZNF257, ZNF254, LINC00662, LINC02987, ERVE-5, AC005394.1, ENSG00000283403, LOC100420587, LOC124904682, UQCRFS1, UQCRFS1-DT, PLEKHF1, C19orf12, ENSG00000289030, CCNE1,
URI1, DPY19L3, DPY19L3-DT, PDCD5, ANKRD27, RGS9BP, NUDT19, ENSG00000267475, TDRD12, AC008736.2, ENSG00000267245, RHPN2, WDR88, AC008738.1, ENSG00000289378, LRP3, CEBPA, CEBPA-DT, CEBPG, PEPD, KCTD15, LSM14A, GARRE1, AC010504.1, GPI,
PDCD2L, UBA2, LOC124904695, ZNF599, AC008555.1, ENSG00000267767, LINC02965, ZNF792, GRAMD1A, ENSG00000269303, AC020907.4, SCN1B, HPN, LOC124904701, ENSG00000221857, FXYD1, ENSG00000279619, FXYD7, FXYD5, LSR, USF2, ENSG00000288942, FFAR2, DMKN, SBSN,
TMEM147, TMEM147-AS1, AD000090.1, HAUS5, HAUS5-DT, RBM42, ZBTB32, U2AF1L4, ENSG00000188223, PSENEN, ENSG00000267120, LIN37, HSPB6, PROSER3, ARHGAP33, TEX14BP, APLP1, NFKBID, ENSG00000280194, WDR62, THAP8, OVOL3, CAPNS1, COX7A1, ZNF146,
ZNF565, ZNF529, ZNF529-AS1, ZNF420, AC010632.1, ZNF527, ZNF570, ZNF569, AC022148.1, ZNF571-AS1, ZNF540, ZNF571, ZFP30, ZNF607, ENSG00000267552, SIPA1L3, WDR87, DPF1, PPP1R14A, YIF1B, CATSPERG, AC005789.1, SPRED3, RASGRP4, MAP4K1-AS1,
ACTN4, AC104534.1, ECH1, ENSG00000268083, HNRNPL, AC011455.1, RINL, SIRT2, NFKBIB, CCER2, FBXO17, AC011455.6, SYCN, ENSG00000268510, IFNL4, LRFN1, GMFG, ENSG00000290031, SAMD4B, AC011445.2, MIR4530, PLEKHG2, RPS16, TIMM50, SELENOV,
EID2, DYRK1B, FBL, MAP3K10, AKT2, PLD3, C19orf47, HIPK4, SERTAD1, AC010271.2, SERTAD3, SERTAD3-AS1, BLVRB, SPTBN4, SHKBP1, LTBP4, NUMBL, COQ8B, ITPKC, SNRPA, ACTMAP, ENSG00000268797, CYP2T1P, AXL, HNRNPUL1,
TMEM91, ENSG00000255730, AC011462.2, B3GNT8, DMAC2, CEACAM6, RPS19, ARHGEF1, ATP1A3, ENSG00000285505, GRIK5, ZNF574, ENSG00000289115, ENSG00000254887, MIR4323, DEDD2, ZNF526, GSK3A, ENSG00000279539, ERF, CIC, TMEM145, MEGF8, ENSG00000213904, AC011497.1,
CEACAM1, PHLDB3, ETHE1, IRGQ, ZNF576, SRRM5, ZNF428, CADM4, PLAUR, SMG9, ZNF180, PVR, MIR4531, BCL3, CBLC, BCAM, TOMM40, ENSG00000267282, APOE, APOC1, ENSG00000224916, APOC4, CLPTM1, CLASRP, ZNF296,
GEMIN7, PPP1R37, ENSG00000267348, AC005757.1, NKPD1, BLOC1S3, EXOC3L2, MARK4, KLC3, ERCC2, ERCC1, FOSB, RTN2, PPM1N, VASP, EML2, MIR330, EML2-AS1, QPCTL, SNRPD2, ENSG00000279407, ENSG00000267395, DMPK, ENSG00000268434, DMWD,
FOXA3, IRF2BP1, MYPOP, NOVA2, CCDC61, PGLYRP1, HIF3A, AC007193.2, ENSG00000291298, CCDC8, PNMA8C, PNMA8A, CALM3, PPP5D1P, ENSG00000279161, DACT3, DACT3-AS1, PRKD2, AC008635.1, STRN4, FKRP, SLC1A5, AC008622.2, AP2S1, ARHGAP35,
NPAS1, TMEM160, SAE1, MIR3190, MIR3191, BBC3, LOC124904731, CCDC9, AC008532.1, INAFM1, DHX34, ENSG00000288827, MEIS3, KPTN, ENSG00000268061, NAPA, ZNF541, BICRA, BICRA-AS2, EHD2, SELENOW, PLA2G4C, LIG1, ZSWIM9, ODAD1,
EMP3, SYNGR4, TMEM143, KDELR1, GRWD1, KCNJ14, CYTH2, LOC105372430, LMTK3, SULT2B1, SACK1E, SPHK2, DBP, SEC1P, CA11, IZUMO1, FGF21, BCAT2, HSD17B14, PLEKHA4, PPP1R15A, NUCB1, NUCB1-AS1, BAX, AC026803.2,
FTL, GYS1, RUVBL2, ENSG00000267099, ENSG00000267685, NTF4, AC008687.3, ENSG00000283663, KCNA7, PPFIA3, HRC, TRPM4, AC011450.1, TEAD2, DKKL1, SLC17A7, ENSG00000269469, FLT3LG, ENSG00000273189, RPL13A, RPS11, SNORD35B, MIR150, COX6CP7, FCGRT,
PRR12, RRAS, SCAF1, BCL2L12, IRF3, PRMT1, MIR5088, TSKS, FUZ, MED25, PTOV1, PTOV1-AS1, ENSG00000269352, PNKP, IL4I1, ATF5, NUP62, VRK3, ZNF473, IZUMO2, MYH14, Metazoa_SRP, KCNC3, NR1H2, AC008655.2,
POLD1, ENSG00000142539, SPIB, MYBPC2, GARIN5A, EMC10, JOSD2, LRRC4B, SYT3, CLEC11A, ACP4, SMIM47, AC010325.2, C19orf48P, SNORD88A, SNORD88B, TMEM277P, KLK15, LOC105372441, KLK8, KLK13, CTU1, SIGLEC17P, ENSG00000267905, ENSG00000269403,
NKG7, C19orf84, ENSG00000268889, ENSG00000268957, ENSG00000269388, LINC01530, AC018755.1, SPACA6, ZNF613, ZNF614, ZNF432, AC011468.5, ZNF841, PPP2R1A, ZNF766, ZNF480, AC010320.3, ZNF701, ZNF83, LOC122539214, ZNF611, ZNF816, ZNF816-ZNF321P, ZNF347, ENSG00000291131,
ZNF813, RNU6-982P, ENSG00000269842, MYADM, ENSG00000228323, CACNG6, TFPT, PRPF31, CNOT3, LENG1, MBOAT7, TSEN34, ENSG00000224579, LILRB3, LILRB5, TTYH1, AC245884.9, LENG8, LENG8-AS1, CDC42EP5, ENSG00000235181, LILRA1, GP6, RDH13, EPS8L1,
PPP1R12C, AC010327.8, TNNT1, TNNI3, ENSG00000267110, SYT5, PTPRH, TMEM86B, ENSG00000276570, MIR6804, MIR6802, PPP6R1, HSPBP1, BRSK1, ENSG00000268729, KMT5C, COX6B2, GARIN5B, TMEM190, RPL28, UBE2S, SHISA7, ISOC2, ENSG00000279063, ZNF628,
ENSG00000269859, NAT14, SSC5D, SBK2, ZNF579, ZNF524, FIZ1, ZNF865, ZNF581, ZNF580, CCDC106, U2AF2, EPN1, AC008735.2, ZNF787, ENSG00000279959, ZNF444, ZSCAN5A, ZSCAN5A-AS1, ZNF583, ZNF460, ZNF460-AS1, ZNF17, ZNF772, ENSG00000268163,
ENSG00000268266, ZNF550, ZNF134, TPRG1LP1, ZNF551, ENSG00000269026, ZNF776, ZNF552, ENSG00000268750, ZNF587B, ZSCAN18, ZNF544, ENSG00000283515, ZNF8-ERVK3-1, ZNF8-DT, ZNF8, A1BG-AS1, ENSG00000268049, ZNF497, ENSG00000252211, ENSG00000268230, ENSG00000269054, RPS5, MIR4754, ZNF584,
ENSG00000232098, ZNF324B, ZNF324, ZNF446, AC012313.7, SLC27A5, ZBTB45, TRIM28, CHMP2A, UBE2M, ENSG00000267858, MZF1, RPL23AP79, SH3YL1, ACP1, TMEM18, TMEM18-DT, ENSG00000223751, LINC01115, TPO, TRAPPC12, ADI1, LOC124907725, RNASEH1, RNASEH1-DT,
ENSG00000286905, RPS7, COLEC11, ENSG00000289136, RSAD2, CMPK2, ENSG00000236790, ENSG00000236008, ID2, ID2-AS1, KIDINS220, MBOAT2, ENSG00000290023, AC093904.1, ASAP2, ITGB1BP1, CPSF3, IAH1, YWHAQ, GRHL1, KLF11, CYS1, RRM2, HPCAL1, ODC1,
ENSG00000257135, NOL10, RN7SL832P, LINC01954, SLC66A3, ROCK2, ENSG00000230952, RNU2-13P, RNA5SP85, AC012456.2, LPIN1, TRIB2, AC009486.2, LRATD1, NBAS, DDX1, SMC6, GEN1, KCNS3, RDH14, LAPTM4A, ENSG00000223734, PUM2, RHOB, ENSG00000290108,
HS1BP3-IT1, HS1BP3, TDRD15, AC012506.2, KLHL29, ATAD2B, UBXN2A, MFSD2B, FAM228B, TP53I3, PFN4, ENSG00000276087, NCOA1, CENPO, PTRHD1, ADCY3, DNAJC27, DNAJC27-AS1, EFR3B, LINC01381, DNMT3A, DTNB, KIF3C, RAB10, GAREM2,
HADHA, HADHB, SELENOI, ADGRF3, CIMIP2C, SLC35F6, CENPA, MAPRE3, EMILIN1, KHK, PREB, ENSG00000236099, SLC5A6, ATRAID, CAD, GTF3C2, GTF3C2-AS2, EIF2B4, SNX17, ZNF513, NRBP1, KRTCAP3, ZNF512, ENSG00000259080, CCDC121,
GPN1, SUPT7L, SLC4A1AP, LINC01460, MRPL33, PPP1CB, LOC100505774, WDR43, YPEL5, LBH, ENSG00000235997, LCLAT1, SPAST, SLC30A6, SLC30A6-DT, YIPF4, BIRC6, LTBP1, CRIM1, CRIM1-DT, STRN, EIF2AK2, NDUFAF7, CEBPZ, PRKD3,
PRKD3-DT, LINC03063, CDC42EP3, RNU6-951P, ATL2, HNRNPLL, ENSG00000235586, SRSF7, GEMIN6, SOS1, MAP4K3, MAP4K3-DT, THUMPD2, PKDCC, COX7A2L, MTA3, KCNG3, LINC02590, AC010883.3, ZFP36L2, PLEKHH2, ABCG5, ABCG8, PPM1B, ENSG00000273106,
ENSG00000285542, PREPL, CAMKMT, AC093702.1, AC093833.1, AC009236.2, EPAS1, LINC02583, LOC124906002, ENSG00000284608, RHOQ, ATP6V1E2, CRIPT, PIGF, SOCS5, ENSG00000222005, TTC7A, MCFD2, CALM2, ENSG00000273269, EPCAM, ENSG00000234690, MSH2, KCNK12, MSH6,
FBXO11, LOC100506235, FOXN2, LOC105374593, STON1-GTF2A1L, STON1, ERLEC1, ENSG00000115239, PSME4, ACYP2, ENSG00000289065, SPTBN1, ENSG00000227799, RPS27A, CLHC1, MTIF2, PRORSD1P, CCDC88A, PPP4R3B-DT, PPP4R3B, PNPT1, VRK2, AC068193.1, BCL11A, REL,
REL-DT, SANBR, AHSA2P, USP34, USP34-DT, XPO1, B3GNT2, TMEM17, EHBP1-AS1, OTX1, ENSG00000279485, VPS54, AC012368.1, LGALSL, ENSG00000223935, AFTPH, ENSG00000260101, MIR4434, LINC02579, ENSG00000226756, SERTAD2, SLC1A4, CEP68, LINC02245, RAB1A,
ACTR2, ENSG00000273763, LOC105369167, ETAA1, LINC01829, PNO1, DNAAF10, PPP3R1, AC017083.1, PPP3R1-AS1, APLF, FBXO48, ARHGAP25, GFPT1, AAK1, ANXA4, GMCL1, MXD1, ASPRV1, PCBP1, PCBP1-AS1, LINC01816, C2orf42, TIMCC, AC022201.2,
TGFA, ADD2, FIGLA, CLEC4F, TEX261, LOC105374796, ENSG00000258881, MCEE, MPHOSPH10, ZNF638, DYSF, ENSG00000289327, EXOC6B, SPR, EMX1, RAB11FIP5, AC010913.1, SMYD5, PRADC1, CCT7, FBXO41, EGR4, ALMS1, ENSG00000285068, STAMBP,
TET3, AC073046.1, ENSG00000257800, BOLA3, BOLA3-DT, MOB1A, MTHFD2, AC073263.2, DCTN1, RTKN, INO80B, INO80B-WBP1, TTC31, CCDC142, LBX2, LBX2-AS1, TLX2, AUP1, HTRA2, DOK1, LOXL3, SEMA4F, HK2, AC104135.1, POLE4,
MRPL19, GCFC2, AC005034.6, CTNNA2, LINC01815, SUCLG1, ENSG00000289076, ENSG00000186854, TMSB10, KCMF1, TGOLN2, ENSG00000290110, RETSAT, ELMOD3, CAPG, SH2D6, AC062037.3, MAT2A, GGCX, VAMP8, VAMP5, RNF181, ENSG00000288858, TMEM150A, USP39,
C2orf68, ATOH8, ST3GAL5, ENSG00000232504, IMMT, AC009309.1, CHMP3, CHMP3-AS1, RNF103, RMND5A, RNF103-CHMP3, LOC100419917, THNSL2, EIF2AK3, EIF2AK3-DT, RPIA, FAM95A, MRPS5, ZNF514, KCNIP3, FAHD2A, ANKRD33BP1, LINC03052, ENSG00000291126, ADRA2B,
AC012307.1, STARD7, ENSG00000204685, TMEM127, CIAO1, SNRNP200, AC021188.1, ITPRIPL1, NCAPH, NEURL3, LOC105373496, ARID5A, KANSL3, LMAN2L, CNNM4, CNNM3, ENSG00000289135, ANKRD39, FAM178B, ANKRD36, ACTR1B, LOC124900516, INPP4A, UNC50, COA5,
MGAT4A, TSGA10, AC079447.1, C2orf15, LIPT1, ENSG00000273155, LONRF2, CHST10, PDCL3, RPL31, AC016738.1, TBC1D8, TBC1D8-AS1, CNOT11, RNF149, CREG2, MAP4K4, IL1R1, IL18R1, SLC9A2, MRPS9, MRPS9-AS2, TGFBRAP1, FHL2, NCK2,
UXS1, LIMS1, GCC2-AS1, RANBP2, CCDC138, SH3RF3, ENSG00000259863, SEPTIN10, SOWAHC, ACOXL, MERTK, TMEM87B, AC093675.1, ENSG00000278962, ZC3H8, RGPD8, TTL, POLR1B, CHCHD5, SLC20A1, ENSG00000237753, NT5DC4, CKAP2L, PAX8-AS1, MIR1302-3,
ENSG00000287165, WASH2P, SLC35F5, ACTR3, ACTR3-AS1, AC110769.2, CCDC93, ENSG00000279227, EN1, C1QL2, STEAP3, TMEM37, SCTR-AS1, TMEM177, TMEM185B, RALB, LINC01101, GLI2, CLASP1, NIFK-AS1, TSN, AC023347.1, ENSG00000290113, GYPC, CYP27C1,
ERCC3, AC068282.1, MAP3K2, MAP3K2-DT, AC068282.2, IWS1, LIMS2, WDR33, POLR2D, AMMECR1L, AC012306.2, SAP130, HS6ST1, LINC02572, ENSG00000286957, SMPD4, MZT2B, NOC2LP1, AMER3, LOC124907890, SMIM39, MED15P3, SMPD4BP, MZT2A, LINC03124,
TMEM163, CCNT2, ENSG00000224043, R3HDM1, ZRANB3, UBXN4, LCT-AS1, MCM6, DARS1, DARS1-AS1, SPOPL, ENSG00000228043, QTMAN, ZEB2, ZEB2-AS1, KIF5C, ENSG00000231079, LYPD6B, RBM43, RIF1, ARL5A, FMNL2, ARL6IP6, PRPF40A, RPRM,
AC074099.1, NR4A2, GPD2, ACVR1C, UPP2, ACVR1, PKP4, CCDC148, TANC1, BAZ2B-AS1, MARCHF7, AC009961.1, LY75, LY75-CD302, LINC02478, IFIH1, GCA, GALNT3, TTC21B, STK39, CERS6, NOSTRIN, BBS5, ENSG00000251569, PHOSPHO2,
CFAP210, ENSG00000213160, ENSG00000214369, SSB, METTL5, SP5, LINC01124, ENSG00000234350, ERICH2, GAD1, AC007405.4, GORASP2, DCAF17, METTL8, CYBRD1, DYNC1I2, SLC25A12, METAP1D, DLX1, DLX2, DLX2-DT, PDK1, ENSG00000225205, RAPGEF4, RAPGEF4-AS1,
MAP3K20, SP3, LINC01960, ENSG00000280414, CIRSR, SCRN3, GPR155, ENSG00000226853, WIPF1, CHN1, ATP5MC3, AC093459.1, LNPK, HOXD13, HOXD12, HOXD9, HOXD4, ENSG00000226363, HOXD1, HAGLR, MIR7704, MTX2, HNRNPA3, AC079305.3, MIR4444-1,
NFE2L2, AC079305.1, IFT70B, RBM45, OSBPL6, CHROMR, PRKRA, PJVK, FKBP7, PLEKHA3, SESTD1, UBE2E3, ENSG00000236153, NEUROD1, CERKL, ITPRID2, ENSG00000260742, NCKAP1, ZC3H15, ITGAV, FAM171B, GULP1, PMS1, ORMDL1, AKAP19,
NEMP2, NEMP2-DT, NAB1, AC006460.2, STAT1, NABP1, ENSG00000288900, TMEFF2, SLC39A10, STK17B, ANKRD44, ENSG00000225979, SF3B1, MARS2, PLCL1, SATB2, SEPHS1P6, SPATS2L, KCTD18, BZW1, BZW1-AS1, NIF3L1, PPIL3, ORC2, ENSG00000183308,
NDUFB3, HYCC2, CFLAR, CASP8, STRADB, TRAK2, ALS2, NOP58, BMPR2, AC064836.3, FAM117B, ICA1L, CYP20A1, ENSG00000289294, INO80D, ENSG00000227946, NDUFS1, EEF1B2, ENSG00000277502, ZDBF2, CREB1, ENSG00000223725, METTL21A, PIKFYVE, LANCL1,
BARD1, SNHG31, ATIC, FN1, ENSG00000230695, MREG, PECR, TMEM169, TNS1, ARPC2, AAMP, PNKD, TMBIM1, CATIP-AS1, ENSG00000288819, CTDSP1, USP37, CNOT9, TTLL4, CDK5R2, FEV, CRYBA2, NHEJ1, CNPPD1, ENSG00000290093,
RETREG2, ZFAND2B, STK16, GLB1L, TUBA4A, TUBA4B, DNAJB2, MIR153-1, ENSG00000232789, DNPEP, DES, SPEG, SPEGNB, CHPF, TMEM198, INHA, OBSL1, SLC4A3, LOC124908064, FARSB, ACSL3, WDFY1, ENSG00000286239, CUL3, RHBDD1,
ENSG00000290086, MFF, MFF-DT, AGFG1, MIR5703, ENSG00000231534, SP100, CAB39, NUCLEOLIN, NMUR1, ENSG00000289018, PTMA, COPS7B, NPPC, DIS3L2, EIF4E2, TIGD1, MIR5001, EFHD1, NGEF, ENSG00000289129, ATG16L1, ENSG00000178836, HJURP, AGAP1,
GBX2, LRRFIP1, UBE2F, UBE2F-SCLY, SCLY, ESPNL, KLHL30, ERFE, ILKAP, LINC02610, AC012485.1, HES6, PER2, ENSG00000283635, ASB1, AC016999.1, ENSG00000286160, MIR4441, HDAC4, HDAC4-AS1, AC093802.2, NDUFA10, COPS9, GPC1, ANKMY1,
DUSP28, RNPEPL1, CAPN10, CAPN10-DT, GPR35, ENSG00000219159, SNED1, MTERF4, ENSG00000289253, PPP1R7, PASK, HDLBP, SEPTIN2, FARP2, STK25, ENSG00000289555, ATG4B, THAP4, DTYMK, ING5, D2HGDH, AC114730.1, ENSG00000235151, PDCD1, ENSG00000233806
